Gene set: interleukin-1-mediated signaling pathway
Species: Homo sapiens
Database: Harmonizome dataset GO Biological Process Annotations 2025
Description: A series of molecular signals initiated by the binding of interleukin-1 to a receptor on the surface of a cell, and ending with regulation of a downstream cellular process, e.g. transcription. (Gene Ontology, GO_0070498)
Link: http://amigo.geneontology.org/amigo/term/GO:0070498
Set type: biological process
Association: gene-biological process associations from curated gene annotations
Measurement: association by literature curation

Genes (21):
- EGR1 (early growth response 1)
- IKBKB (inhibitor of nuclear factor kappa B kinase subunit beta)
- IL1B (interleukin 1 beta)
- IL1R1 (interleukin 1 receptor type 1)
- IL1RAP (interleukin 1 receptor accessory protein)
- IRAK1 (interleukin 1 receptor associated kinase 1)
- IRAK2 (interleukin 1 receptor associated kinase 2)
- IRAK3 (interleukin 1 receptor associated kinase 3)
- IRAK4 (interleukin 1 receptor associated kinase 4)
- MAP3K7 (mitogen-activated protein kinase kinase kinase 7)
- MAPK3 (mitogen-activated protein kinase 3)
- MYD88 (MYD88 innate immune signal transduction adaptor)
- NFKBIA (NFKB inhibitor alpha)
- PLCB1 (phospholipase C beta 1)
- RELA (RELA proto-oncogene, NF-kB subunit)
- RPS6KA4 (ribosomal protein S6 kinase A4)
- RPS6KA5 (ribosomal protein S6 kinase A5)
- ST18 (ST18 C2H2C-type zinc finger transcription factor)
- TNIP2 (TNFAIP3 interacting protein 2)
- TOLLIP (toll interacting protein)
- TRAF6 (TNF receptor associated factor 6)
